Limitation of knee mobility
Homo sapiens, Human Phenotype Ontology gene annotations

An abnormal limitation of knee joint mobility.

Identifier: HP:0010501
Synonyms: Limited knee movement
Parent terms: is a Limitation of joint mobility; is a Abnormal knee physiology
Child terms with annotated genes: Limited knee extension (26); Limited knee flexion/extension (3); Limited knee flexion (5)

Genes with this phenotype in their diseases (10):
- BMP1 (bone morphogenetic protein 1): osteogenesis imperfecta type 13 (OMIM:614856, 1/2)
- FLNA (filamin A): Frontometaphyseal dysplasia (ORPHA:1826, frequent)
- MAP3K7 (mitogen-activated protein kinase kinase kinase 7): Frontometaphyseal dysplasia (ORPHA:1826, frequent)
- COL2A1 (collagen type II alpha 1 chain): spondyloepiphyseal dysplasia congenita (OMIM:183900)
- TOR1A (torsin family 1 member A): arthrogryposis multiplex congenita 5 (OMIM:618947, 4/4)
- EXT1 (exostosin glycosyltransferase 1): Multiple osteochondromas (ORPHA:321, occasional)
- FILIP1 (filamin A interacting protein 1): neuromuscular disorder, congenital, with dysmorphic facies (OMIM:620775, 1/1)
- HGD (homogentisate 1,2-dioxygenase): alkaptonuria (OMIM:203500, 7/58)
- EXT2 (exostosin glycosyltransferase 2): Multiple osteochondromas (ORPHA:321, occasional)
- ASAH1 (N-acylsphingosine amidohydrolase 1): Farber lipogranulomatosis (OMIM:228000, 1/1)

Further genes annotated to more specific terms (31):
- EZH2 (enhancer of zeste 2 polycomb repressive complex 2 subunit)
- SLC32A1 (solute carrier family 32 member 1)
- SCN2A (sodium voltage-gated channel alpha subunit 2)
- GABRA1 (gamma-aminobutyric acid type A receptor subunit alpha1)
- FLNC (filamin C)
- GABRD (gamma-aminobutyric acid type A receptor subunit delta)
- PRRT2 (proline rich transmembrane protein 2)
- GABRG2 (gamma-aminobutyric acid type A receptor subunit gamma2)
- COL9A3 (collagen type IX alpha 3 chain)
- FBN2 (fibrillin 2)
- SCN1B (sodium voltage-gated channel beta subunit 1)
- VCP (valosin containing protein)
- SLC13A1 (solute carrier family 13 member 1)
- CSGALNACT1 (chondroitin sulfate N-acetylgalactosaminyltransferase 1)
- FGF13 (fibroblast growth factor 13)
- CPA6 (carboxypeptidase A6)
- GPC6 (glypican 6)
- HCN1 (hyperpolarization activated cyclic nucleotide gated potassium channel 1)
- DYSF (dysferlin)
- DYM (dymeclin)
- GTPBP1 (GTP binding protein 1)
- ATP7A (ATPase copper transporting alpha)
- GTPBP2 (GTP binding protein 2)
- SCN1A (sodium voltage-gated channel alpha subunit 1)
- SCN9A (sodium voltage-gated channel alpha subunit 9)
- ADGRV1 (adhesion G protein-coupled receptor V1)
- DPYSL5 (dihydropyrimidinase like 5)
- MYOT (myotilin)
- STX1B (syntaxin 1B)
- PCDH19 (protocadherin 19)
- ECEL1 (endothelin converting enzyme like 1)
